# ABC-type zinc transporter activity

Organism: Pseudomonas aeruginosa PAO1
Source: Gene Ontology annotations
Aspect: molecular function
Evidence codes: IEA electronic annotation

Enables the transfer of a solute or solutes from one side of a membrane to the other according to the reaction: ATP + H2O + Zn2+(out) = ADP + phosphate + Zn2+(in).

Genes annotated directly (1):
- znuC (zinc transporter ZnuC): enables, IEA

Identifier: GO:0015633
Parent terms: is a zinc ion transmembrane transporter activity; is a ATPase-coupled monoatomic cation transmembrane transporter activity; is a ABC-type transporter activity
